# Short corpus callosum

Organism: Homo sapiens
Source: Human Phenotype Ontology gene annotations

Genes with this phenotype in their diseases (12):
- AHSG (alpha 2-HS glycoprotein): Alopecia-intellectual disability syndrome (ORPHA:2850, frequent)
- EIF4A2 (eukaryotic translation initiation factor 4A2): neurodevelopmental disorder with hypotonia and speech delay, with or without seizures (OMIM:620455, 1/1)
- FOSL2 (FOS like 2, AP-1 transcription factor subunit): aplasia cutis-enamel dysplasia syndrome (OMIM:620789, 1/11)
- ITGB6 (integrin subunit beta 6): Alopecia-intellectual disability syndrome (ORPHA:2850, frequent)
- LRRC7 (leucine rich repeat containing 7): autosomal dominant intellectual developmental disorder 77 (OMIM:621415, 1/1)
- LSS (lanosterol synthase): Alopecia-intellectual disability syndrome (ORPHA:2850, frequent)
- MED16 (mediator complex subunit 16): Guillouet-Gordon syndrome (OMIM:621220, 1/20)
- PDHB (pyruvate dehydrogenase E1 subunit beta): Pyruvate dehydrogenase E1-beta deficiency (ORPHA:255138, occasional)
- SLC35A2 (solute carrier family 35 member A2): SLC35A2-CDG (ORPHA:356961, occasional)
- SLC4A10 (solute carrier family 4 member 10): neurodevelopmental disorder with hypotonia and characteristic brain abnormalities (OMIM:620746, 3/7)
- SNUPN (snurportin 1): muscular dystrophy, limb-girdle, autosomal recessive 29 (OMIM:620793, 3/7)
- TAF8 (TATA-box binding protein associated factor 8): neurodevelopmental disorder with severe motor impairment, absent language, cerebral hypomyelination, and brain atrophy (OMIM:619972, 1/1)

Identifier: HP:0200012
Parent terms: is a Abnormal length of corpus callosum
